Mantle cell lymphoma
Homo sapiens, Orphanet rare diseases and associated genes

Mantle cell lymphoma is a rare form of malignant non-Hodgkin lymphoma affecting B lymphocytes in the lymph nodes in a region called the ``mantle zone''.

Identifier: ORPHA:52416
Parent terms: is a Aggressive B-cell non-Hodgkin lymphoma

Associated genes (3):
- CCND1 (cyclin D1): disease-causing somatic mutation(s)
- IGH (immunoglobulin heavy locus): disease-causing somatic mutation(s), PMID:12601901 PMID:11245476
- ATM (ATM serine/threonine kinase): disease-causing somatic mutation(s), PMID:10706620
